# CSH1_CSH2 positive cells, Adrenal

Organism: Homo sapiens
Source: ScType database
Tissue: Adrenal

Expressed markers (15):
- PSG9 (pregnancy specific beta-1-glycoprotein 9)
- PSG5 (pregnancy specific beta-1-glycoprotein 5)
- PSG11 (pregnancy specific beta-1-glycoprotein 11)
- PLAC4 (placenta associated 4)
- PSG7 (pregnancy specific beta-1-glycoprotein 7)
- CSH1 (chorionic somatomammotropin hormone 1)
- HSD3B1 (hydroxy-delta-5-steroid dehydrogenase, 3 beta- and steroid delta-isomerase 1)
- PSG4 (pregnancy specific beta-1-glycoprotein 4)
- PSG1 (pregnancy specific beta-1-glycoprotein 1)
- PSG6 (pregnancy specific beta-1-glycoprotein 6)
- GH2 (growth hormone 2)
- CSH2 (chorionic somatomammotropin hormone 2)
- CGB3 (chorionic gonadotropin subunit beta 3)
- CGA (glycoprotein hormones, alpha polypeptide)
- ERVW-1 (endogenous retrovirus group W member 1, envelope)
